# PMC2575825__F9

Organism: Homo sapiens
Source: Harmonizome dataset PFOCR Pathway Figure Associations 2023
Set type: pathway

Redox-sensitive steps in hypothetical redox signaling pathways (Pathway Figure Optical Character Recognition, )

Genes (7):
NOX5, IGF1, TLR4, PTEN, SRC, TGFA, EGFR

Study: PMC2575825
Link: https://pfocr.wikipathways.org/figures/PMC2575825__F9.html
